Organism: Homo sapiens
Source: Harmonizome dataset Reactome Pathways 2024
Set type: pathway
Association: protein-pathway associations from curated pathways
Measurement: association by literature curation

Genes (28):
RPS27A, FLT3LG, MYO18A, FLT3, TRIP11, UBA52, CDKN1A, PIM1, UBB, GOLGB1, PIK3R1, ZMYM2, PIK3CA, CBL, STAT5A, GAB2, ETV6, STAT5B, KRAS, UBC, GRB2, SPTBN1, BCL2L1, NRAS, HRAS,
SOS1, PTPN11, NOX4

Gene set: FLT3 signaling in disease
Link: https://reactome.org/PathwayBrowser/#/R-HSA-9682385
